PMC7401802 F1
Homo sapiens, Enrichr library PFOCR Pathways 2023

Study: PMC7401802
Set type: genes read from a pathway figure of a published paper
Resource: https://pfocr.wikipathways.org/

Genes (17):
TRIAP1, PTPMT1, AGK, PGS1, PCX, PLSCR3, PRELID1, PISD, GPAT3, LPA, MOG, PGP, GPAT4, AGPAT4, PC, ETNK1, TAMM41
